# Olfactory receptors (OR) (part 2 of 2)

Organism: Homo sapiens
Source: HGNC gene groups

Olfactory receptors expressed in the cell membranes of olfactory receptor neurons are responsible for the detection of odor molecules. Activated olfactory receptors are the initial player in a signal transduction cascade which ultimately produces a nerve impulse which is transmitted to the brain. These receptors are members of the class A rhodopsin-like family of G protein-coupled receptors (GPCRs). The olfactory receptors form a multigene family consisting of around 800 genes in humans and 1400 genes in mice.

Olfactory receptors, family 7 (OR7), continued:
- OR7A19P (olfactory receptor family 7 subfamily A member 19 pseudogene)
- OR7A1P (olfactory receptor family 7 subfamily A member 1 pseudogene)
- OR7A2P (olfactory receptor family 7 subfamily A member 2 pseudogene)
- OR7A3P (olfactory receptor family 7 subfamily A member 3 pseudogene)
- OR7A5 (olfactory receptor family 7 subfamily A member 5)
- OR7A8P (olfactory receptor family 7 subfamily A member 8 pseudogene)
- OR7C1 (olfactory receptor family 7 subfamily C member 1)
- OR7C2 (olfactory receptor family 7 subfamily C member 2)
- OR7D11P (olfactory receptor family 7 subfamily D member 11 pseudogene)
- OR7D1P (olfactory receptor family 7 subfamily D member 1 pseudogene)
- OR7D2 (olfactory receptor family 7 subfamily D member 2)
- OR7D4 (olfactory receptor family 7 subfamily D member 4)
- OR7E100P (olfactory receptor family 7 subfamily E member 100 pseudogene)
- OR7E101P (olfactory receptor family 7 subfamily E member 101 pseudogene)
- OR7E102P (olfactory receptor family 7 subfamily E member 102 pseudogene)
- OR7E103P (olfactory receptor family 7 subfamily E member 103 pseudogene)
- OR7E104P (olfactory receptor family 7 subfamily E member 104 pseudogene)
- OR7E105P (olfactory receptor family 7 subfamily E member 105 pseudogene)
- OR7E106P (olfactory receptor family 7 subfamily E member 106 pseudogene)
- OR7E108P (olfactory receptor family 7 subfamily E member 108 pseudogene)
- OR7E109P (olfactory receptor family 7 subfamily E member 109 pseudogene)
- OR7E10P (olfactory receptor family 7 subfamily E member 10 pseudogene)
- OR7E110P (olfactory receptor family 7 subfamily E member 110 pseudogene)
- OR7E111FP (olfactory receptor family 7 subfamily E member 111F pseudogene)
- OR7E111P (olfactory receptor family 7 subfamily E member 111 pseudogene)
- OR7E115P (olfactory receptor family 7 subfamily E member 115 pseudogene)
- OR7E116P (olfactory receptor family 7 subfamily E member 116 pseudogene)
- OR7E117P (olfactory receptor family 7 subfamily E member 117 pseudogene)
- OR7E11P (olfactory receptor family 7 subfamily E member 11 pseudogene)
- OR7E121P (olfactory receptor family 7 subfamily E member 121 pseudogene)
- OR7E122P (olfactory receptor family 7 subfamily E member 122 pseudogene)
- OR7E125P (olfactory receptor family 7 subfamily E member 125 pseudogene)
- OR7E126P (olfactory receptor family 7 subfamily E member 126 pseudogene)
- OR7E128P (olfactory receptor family 7 subfamily E member 128 pseudogene)
- OR7E129P (olfactory receptor family 7 subfamily E member 129 pseudogene)
- OR7E12P (olfactory receptor family 7 subfamily E member 12 pseudogene)
- OR7E130P (olfactory receptor family 7 subfamily E member 130 pseudogene)
- OR7E136P (olfactory receptor family 7 subfamily E member 136 pseudogene)
- OR7E13P (olfactory receptor family 7 subfamily E member 13 pseudogene)
- OR7E140P (olfactory receptor family 7 subfamily E member 140 pseudogene)
- OR7E145P (olfactory receptor family 7 subfamily E member 145 pseudogene)
- OR7E148P (olfactory receptor family 7 subfamily E member 148 pseudogene)
- OR7E149P (olfactory receptor family 7 subfamily E member 149 pseudogene)
- OR7E14P (olfactory receptor family 7 subfamily E member 14 pseudogene)
- OR7E154P (olfactory receptor family 7 subfamily E member 154 pseudogene)
- OR7E155P (olfactory receptor family 7 subfamily E member 155 pseudogene)
- OR7E156P (olfactory receptor family 7 subfamily E member 156 pseudogene)
- OR7E157P (olfactory receptor family 7 subfamily E member 157 pseudogene)
- OR7E158P (olfactory receptor family 7 subfamily E member 158 pseudogene)
- OR7E159P (olfactory receptor family 7 subfamily E member 159 pseudogene)
- OR7E15P (olfactory receptor family 7 subfamily E member 15 pseudogene)
- OR7E160P (olfactory receptor family 7 subfamily E member 160 pseudogene)
- OR7E161P (olfactory receptor family 7 subfamily E member 161 pseudogene)
- OR7E162P (olfactory receptor family 7 subfamily E member 162 pseudogene)
- OR7E163P (olfactory receptor family 7 subfamily E member 163 pseudogene)
- OR7E16P (olfactory receptor family 7 subfamily E member 16 pseudogene)
- OR7E18P (olfactory receptor family 7 subfamily E member 18 pseudogene)
- OR7E19P (olfactory receptor family 7 subfamily E member 19 pseudogene)
- OR7E1P (olfactory receptor family 7 subfamily E member 1 pseudogene)
- OR7E21P (olfactory receptor family 7 subfamily E member 21 pseudogene)
- OR7E22P (olfactory receptor family 7 subfamily E member 22 pseudogene)
- OR7E23P (olfactory receptor family 7 subfamily E member 23 pseudogene)
- OR7E24 (olfactory receptor family 7 subfamily E member 24)
- OR7E25P (olfactory receptor family 7 subfamily E member 25 pseudogene)
- OR7E26P (olfactory receptor family 7 subfamily E member 26 pseudogene)
- OR7E28P (olfactory receptor family 7 subfamily E member 28 pseudogene)
- OR7E29P (olfactory receptor family 7 subfamily E member 29 pseudogene)
- OR7E2P (olfactory receptor family 7 subfamily E member 2 pseudogene)
- OR7E31P (olfactory receptor family 7 subfamily E member 31 pseudogene)
- OR7E33P (olfactory receptor family 7 subfamily E member 33 pseudogene)
- OR7E35P (olfactory receptor family 7 subfamily E member 35 pseudogene)
- OR7E36P (olfactory receptor family 7 subfamily E member 36 pseudogene)
- OR7E37P (olfactory receptor family 7 subfamily E member 37 pseudogene)
- OR7E38P (olfactory receptor family 7 subfamily E member 38 pseudogene)
- OR7E39P (olfactory receptor family 7 subfamily E member 39 pseudogene)
- OR7E41P (olfactory receptor family 7 subfamily E member 41 pseudogene)
- OR7E43P (olfactory receptor family 7 subfamily E member 43 pseudogene)
- OR7E46P (olfactory receptor family 7 subfamily E member 46 pseudogene)
- OR7E47P (olfactory receptor family 7 subfamily E member 47 pseudogene)
- OR7E4P (olfactory receptor family 7 subfamily E member 4 pseudogene)
- OR7E53P (olfactory receptor family 7 subfamily E member 53 pseudogene)
- OR7E55P (olfactory receptor family 7 subfamily E member 55 pseudogene)
- OR7E59P (olfactory receptor family 7 subfamily E member 59 pseudogene)
- OR7E5P (olfactory receptor family 7 subfamily E member 5 pseudogene)
- OR7E62P (olfactory receptor family 7 subfamily E member 62 pseudogene)
- OR7E66P (olfactory receptor family 7 subfamily E member 66 pseudogene)
- OR7E7P (olfactory receptor family 7 subfamily E member 7 pseudogene)
- OR7E83P (olfactory receptor family 7 subfamily E member 83 pseudogene)
- OR7E84P (olfactory receptor family 7 subfamily E member 84 pseudogene)
- OR7E85BP (olfactory receptor family 7 subfamily E member 85B pseudogene)
- OR7E85P (olfactory receptor family 7 subfamily E member 85 pseudogene)
- OR7E86P (olfactory receptor family 7 subfamily E member 86 pseudogene)
- OR7E87P (olfactory receptor family 7 subfamily E member 87 pseudogene)
- OR7E89P (olfactory receptor family 7 subfamily E member 89 pseudogene)
- OR7E8P (olfactory receptor family 7 subfamily E member 8 pseudogene)
- OR7E90P (olfactory receptor family 7 subfamily E member 90 pseudogene)
- OR7E91P (olfactory receptor family 7 subfamily E member 91 pseudogene)
- OR7E93P (olfactory receptor family 7 subfamily E member 93 pseudogene)
- OR7E94P (olfactory receptor family 7 subfamily E member 94 pseudogene)
- OR7E96P (olfactory receptor family 7 subfamily E member 96 pseudogene)
- OR7E97P (olfactory receptor family 7 subfamily E member 97 pseudogene)
- OR7E99P (olfactory receptor family 7 subfamily E member 99 pseudogene)
- OR7G1 (olfactory receptor family 7 subfamily G member 1)
- OR7G15P (olfactory receptor family 7 subfamily G member 15 pseudogene)
- OR7G2 (olfactory receptor family 7 subfamily G member 2)
- OR7G3 (olfactory receptor family 7 subfamily G member 3)
- OR7H1P (olfactory receptor family 7 subfamily H member 1 pseudogene)
- OR7H2P (olfactory receptor family 7 subfamily H member 2 pseudogene)
- OR7K1P (olfactory receptor family 7 subfamily K member 1 pseudogene)
- OR7L1P (olfactory receptor family 7 subfamily L member 1 pseudogene)
- OR7M1P (olfactory receptor family 7 subfamily M member 1 pseudogene)

Olfactory receptors, family 8 (OR8) (50):
OR8J2 OR8G3 OR8J1 OR8K5 OR8I2 OR8G1 OR8K1 OR8F1P OR8G7P OR8G5 OR8L1P OR8D1 OR8S21P OR8H3 OR8B5P OR8C1P OR8B7P OR8V1P OR8B4 OR8B9P OR8U9 OR8J3 OR8I1P OR8A3P OR8K4P
OR8B8 OR8R1P OR8B3 OR8G2P OR8D4 OR8H1 OR8K3 OR8A2P OR8K2P OR8B1P OR8U1 OR8Q1P OR8B12 OR8X1P OR8I4P OR8B10P OR8A1 OR8T1P OR8H2 OR8B6P OR8S1 OR8U8 OR8U3 OR8D2 OR8B2

Olfactory receptors, family 9 (OR9) (23):
OR9A2, OR9G4, OR9S24P, OR9K2, OR9A3P, OR9K1P, OR9A4, OR9H1, OR9G9, OR9Q1, OR9G3P, OR9P1P, OR9I3P, OR9N1P, OR9G2P, OR9I1, OR9G1, OR9L1P, OR9Q2, OR9I2P, OR9A1P, OR9R1P, OR9M1P

Olfactory receptors, family 10 (OR10) (66):
OR10A2 OR10A3 OR10A4 OR10A5 OR10A6 OR10A7 OR10AA1P OR10AB1P OR10AC1 OR10AD1 OR10AE1P OR10AE3P OR10AF1P OR10AG1 OR10AH1P OR10AK1P OR10B1P OR10C1 OR10D1P OR10D3 OR10D4P OR10D5P OR10G1P OR10G2 OR10G3
OR10G4 OR10G5P OR10G6 OR10G7 OR10G8 OR10G9 OR10H1 OR10H2 OR10H3 OR10H4 OR10H5 OR10J1 OR10J2P OR10J3 OR10J4 OR10J5 OR10J6P OR10J7P OR10J8P OR10J9P OR10K1 OR10K2 OR10N1P OR10P1 OR10Q1
OR10Q2P OR10R1P OR10R2 OR10R3P OR10S1 OR10T1P OR10T2 OR10U1P OR10V1 OR10V2P OR10V3P OR10V7P OR10W1 OR10X1 OR10Y1P OR10Z1

Olfactory receptors, family 11 (OR11) (26):
- OR11A1 (olfactory receptor family 11 subfamily A member 1)
- OR11G1P (olfactory receptor family 11 subfamily G member 1 pseudogene)
- OR11G2 (olfactory receptor family 11 subfamily G member 2)
- OR11H1 (olfactory receptor family 11 subfamily H member 1)
- OR11H12 (olfactory receptor family 11 subfamily H member 12)
- OR11H13P (olfactory receptor family 11 subfamily H member 13 pseudogene)
- OR11H2 (olfactory receptor family 11 subfamily H member 2)
- OR11H3P (olfactory receptor family 11 subfamily H member 3 pseudogene)
- OR11H4 (olfactory receptor family 11 subfamily H member 4)
- OR11H5P (olfactory receptor family 11 subfamily H member 5 pseudogene)
- OR11H6 (olfactory receptor family 11 subfamily H member 6)
- OR11H7 (olfactory receptor family 11 subfamily H member 7 (gene/pseudogene))
- OR11I1P (olfactory receptor family 11 subfamily I member 1 pseudogene)
- OR11J1P (olfactory receptor family 11 subfamily J member 1 pseudogene)
- OR11J2P (olfactory receptor family 11 subfamily J member 2 pseudogene)
- OR11J5P (olfactory receptor family 11 subfamily J member 5 pseudogene)
- OR11J6P (olfactory receptor family 11 subfamily J member 6 pseudogene)
- OR11J7P (olfactory receptor family 11 subfamily J member 7 pseudogene)
- OR11K1BP (olfactory receptor family 11 subfamily K member 1B pseudogene)
- OR11K1P (olfactory receptor family 11 subfamily K member 1 pseudogene)
- OR11K2P (olfactory receptor family 11 subfamily K member 2 pseudogene)
- OR11L1 (olfactory receptor family 11 subfamily L member 1)
- OR11M1P (olfactory receptor family 11 subfamily M member 1 pseudogene)
- OR11N1P (olfactory receptor family 11 subfamily N member 1 pseudogene)
- OR11P1P (olfactory receptor family 11 subfamily P member 1 pseudogene)
- OR11Q1P (olfactory receptor family 11 subfamily Q member 1 pseudogene)

Olfactory receptors, family 12 (OR12) (3):
OR12D1, OR12D2, OR12D3

Olfactory receptors, family 13 (OR13) (23):
OR13C8, OR13C5, OR13Z3P, OR13C7, OR13C1P, OR13I1P, OR13E1P, OR13Z2P, OR13F1, OR13D1, OR13H1, OR13Z1P, OR13D2P, OR13A1, OR13C3, OR13C2, OR13G1, OR13D3P, OR13K1P, OR13J1, OR13C4, OR13C9, OR13C6P

Olfactory receptors, family 14 (OR14) (7):
- OR14A16 (olfactory receptor family 14 subfamily A member 16)
- OR14A2 (olfactory receptor family 14 subfamily A member 2)
- OR14C36 (olfactory receptor family 14 subfamily C member 36)
- OR14I1 (olfactory receptor family 14 subfamily I member 1)
- OR14J1 (olfactory receptor family 14 subfamily J member 1)
- OR14K1 (olfactory receptor family 14 subfamily K member 1)
- OR14L1 (olfactory receptor family 14 subfamily L member 1)

Olfactory receptors, family 51 (OR51) (44):
- OR51A10P (olfactory receptor family 51 subfamily A member 10 pseudogene)
- OR51A1P (olfactory receptor family 51 subfamily A member 1 pseudogene)
- OR51A2 (olfactory receptor family 51 subfamily A member 2)
- OR51A3P (olfactory receptor family 51 subfamily A member 3 pseudogene)
- OR51A4 (olfactory receptor family 51 subfamily A member 4)
- OR51A5P (olfactory receptor family 51 subfamily A member 5 pseudogene)
- OR51A6P (olfactory receptor family 51 subfamily A member 6 pseudogene)
- OR51A7 (olfactory receptor family 51 subfamily A member 7)
- OR51A8P (olfactory receptor family 51 subfamily A member 8 pseudogene)
- OR51A9P (olfactory receptor family 51 subfamily A member 9 pseudogene)
- OR51AB1P (olfactory receptor family 51 subfamily AB member 1 pseudogene)
- OR51B2 (olfactory receptor family 51 subfamily B member 2)
- OR51B3P (olfactory receptor family 51 subfamily B member 3 pseudogene)
- OR51B4 (olfactory receptor family 51 subfamily B member 4)
- OR51B5 (olfactory receptor family 51 subfamily B member 5)
- OR51B6 (olfactory receptor family 51 subfamily B member 6)
- OR51B8P (olfactory receptor family 51 subfamily B member 8 pseudogene)
- OR51C1 (olfactory receptor family 51 subfamily C member 1)
- OR51C4P (olfactory receptor family 51 subfamily C member 4 pseudogene)
- OR51D1 (olfactory receptor family 51 subfamily D member 1)
- OR51E1 (olfactory receptor family 51 subfamily E member 1)
- OR51E2 (olfactory receptor family 51 subfamily E member 2)
- OR51F1 (olfactory receptor family 51 subfamily F member 1)
- OR51F2 (olfactory receptor family 51 subfamily F member 2)
- OR51F3P (olfactory receptor family 51 subfamily F member 3 pseudogene)
- OR51F4P (olfactory receptor family 51 subfamily F member 4 pseudogene)
- OR51F5P (olfactory receptor family 51 subfamily F member 5 pseudogene)
- OR51G1 (olfactory receptor family 51 subfamily G member 1)
- OR51G2 (olfactory receptor family 51 subfamily G member 2)
- OR51H1 (olfactory receptor family 51 subfamily H member 1)
- OR51H2P (olfactory receptor family 51 subfamily H member 2 pseudogene)
- OR51I1 (olfactory receptor family 51 subfamily I member 1)
- OR51I2 (olfactory receptor family 51 subfamily I member 2)
- OR51J1 (olfactory receptor family 51 subfamily J member 1)
- OR51K1P (olfactory receptor family 51 subfamily K member 1 pseudogene)
- OR51L1 (olfactory receptor family 51 subfamily L member 1)
- OR51M1 (olfactory receptor family 51 subfamily M member 1)
- OR51N1P (olfactory receptor family 51 subfamily N member 1 pseudogene)
- OR51P1P (olfactory receptor family 51 subfamily P member 1 pseudogene)
- OR51Q1 (olfactory receptor family 51 subfamily Q member 1)
- OR51R1P (olfactory receptor family 51 subfamily R member 1 pseudogene)
- OR51S1 (olfactory receptor family 51 subfamily S member 1)
- OR51T1 (olfactory receptor family 51 subfamily T member 1)
- OR51V1 (olfactory receptor family 51 subfamily V member 1)

Olfactory receptors, family 52 (OR52) (49):
- OR52E3P (olfactory receptor family 52 subfamily E member 3 pseudogene)
- OR52R1 (olfactory receptor family 52 subfamily R member 1)
- OR52K1 (olfactory receptor family 52 subfamily K member 1)
- OR52J1P (olfactory receptor family 52 subfamily J member 1 pseudogene)
- OR52U1P (olfactory receptor family 52 subfamily U member 1 pseudogene)
- OR52Z1 (olfactory receptor family 52 subfamily Z member 1 (gene/pseudogene))
- OR52N4 (olfactory receptor family 52 subfamily N member 4)
- OR52T1P (olfactory receptor family 52 subfamily T member 1 pseudogene)
- OR52D1 (olfactory receptor family 52 subfamily D member 1)
- OR52M1 (olfactory receptor family 52 subfamily M member 1)
- OR52J2P (olfactory receptor family 52 subfamily J member 2 pseudogene)
- OR52A5 (olfactory receptor family 52 subfamily A member 5)
- OR52E5 (olfactory receptor family 52 subfamily E member 5)
- OR52H2P (olfactory receptor family 52 subfamily H member 2 pseudogene)
- OR52E8 (olfactory receptor family 52 subfamily E member 8)
- OR52P1 (olfactory receptor family 52 subfamily P member 1 (gene/pseudogene))
- OR52B3P (olfactory receptor family 52 subfamily B member 3 pseudogene)
- OR52Q1P (olfactory receptor family 52 subfamily Q member 1 pseudogene)
- OR52J3 (olfactory receptor family 52 subfamily J member 3)
- OR52N1 (olfactory receptor family 52 subfamily N member 1)
- OR52M2P (olfactory receptor family 52 subfamily M member 2 pseudogene)
- OR52Y1P (olfactory receptor family 52 subfamily Y member 1 pseudogene)
- OR52B1P (olfactory receptor family 52 subfamily B member 1 pseudogene)
- OR52V1P (olfactory receptor family 52 subfamily V member 1 pseudogene)
- OR52S1P (olfactory receptor family 52 subfamily S member 1 pseudogene)
- OR52K2 (olfactory receptor family 52 subfamily K member 2)
- OR52E7P (olfactory receptor family 52 subfamily E member 7 pseudogene)
- OR52X1P (olfactory receptor family 52 subfamily X member 1 pseudogene)
- OR52B6 (olfactory receptor family 52 subfamily B member 6)
- OR52E2 (olfactory receptor family 52 subfamily E member 2)
- OR52B5P (olfactory receptor family 52 subfamily B member 5 pseudogene)
- OR52A4P (olfactory receptor family 52 subfamily A member 4 pseudogene)
- OR52I2 (olfactory receptor family 52 subfamily I member 2)
- OR52N3P (olfactory receptor family 52 subfamily N member 3 pseudogene)
- OR52W1 (olfactory receptor family 52 subfamily W member 1)
- OR52E6 (olfactory receptor family 52 subfamily E member 6)
- OR52L1 (olfactory receptor family 52 subfamily L member 1)
- OR52A1 (olfactory receptor family 52 subfamily A member 1)
- OR52N2 (olfactory receptor family 52 subfamily N member 2)
- OR52E1 (olfactory receptor family 52 subfamily E member 1 (gene/pseudogene))
- OR52N5 (olfactory receptor family 52 subfamily N member 5)
- OR52I1 (olfactory receptor family 52 subfamily I member 1)
- OR52P2P (olfactory receptor family 52 subfamily P member 2 pseudogene)
- OR52B2 (olfactory receptor family 52 subfamily B member 2)
- OR52K3P (olfactory receptor family 52 subfamily K member 3 pseudogene)
- OR52E4 (olfactory receptor family 52 subfamily E member 4)
- OR52B4 (olfactory receptor family 52 subfamily B member 4)
- OR52L2P (olfactory receptor family 52 subfamily L member 2 pseudogene)
- OR52H1 (olfactory receptor family 52 subfamily H member 1)

Olfactory receptors, family 55 (OR55) (1):
- OR55B1P (olfactory receptor family 55 subfamily B member 1 pseudogene)

Olfactory receptors, family 56 (OR56) (9):
- OR56A1 (olfactory receptor family 56 subfamily A member 1)
- OR56A3 (olfactory receptor family 56 subfamily A member 3)
- OR56A4 (olfactory receptor family 56 subfamily A member 4)
- OR56A5 (olfactory receptor family 56 subfamily A member 5)
- OR56A7P (olfactory receptor family 56 subfamily A member 7 pseudogene)
- OR56B1 (olfactory receptor family 56 subfamily B member 1)
- OR56B2 (olfactory receptor family 56 subfamily B member 2)
- OR56B3P (olfactory receptor family 56 subfamily B member 3 pseudogene)
- OR56B4 (olfactory receptor family 56 subfamily B member 4)

Identifier: HGNC group 141
Parent terms: subgroup of G protein-coupled receptors, Class A rhodopsin-like
Child terms with annotated genes: Olfactory receptors, family 1 (OR1) (41); Olfactory receptors, family 2 (OR2) (113); Olfactory receptors, family 3 (OR3) (7); Olfactory receptors, family 4 (OR4) (133); Olfactory receptors, family 5 (OR5) (111); Olfactory receptors, family 6 (OR6) (51); Olfactory receptors, family 7 (OR7) (116); Olfactory receptors, family 8 (OR8) (50); Olfactory receptors, family 9 (OR9) (23); Olfactory receptors, family 10 (OR10) (66); Olfactory receptors, family 11 (OR11) (26); Olfactory receptors, family 12 (OR12) (3); Olfactory receptors, family 13 (OR13) (23); Olfactory receptors, family 14 (OR14) (7); Olfactory receptors, family 51 (OR51) (44); Olfactory receptors, family 52 (OR52) (49); Olfactory receptors, family 55 (OR55) (1); Olfactory receptors, family 56 (OR56) (9)
